Gene list: PATU8902
Species: Homo sapiens
Database: Harmonizome dataset CCLE Cell Line Gene Mutation Profiles
Set type: cell line
Association: gene-cell line associations by mutation of gene in cell line
Measurement: gene mutation by hybrid capture sequencing

Genes (94):
ABL2, ADAM12, ADAM28, ADAMTS2, AKAP12, APC, ATR, BTG1, CAMKK2, CDH11, CEP43, CIT, CLTCL1, CNTN6, CREB3L2, DACH1, DAPK1, EIF4A1, EIF4E, EIF4G1, EP300, EPHA3, EPHA6, EPHA8, EPHB6,
ETV1, FGFR3, FLI1, GLYAT, GPC3, GPR183, GPR87, GRIN2A, GUCY2C, HIF1A, HNF1A, HNRNPA2B1, HSP90B1, ILK, INHBA, IRAK3, ITPR2, JAK3, KMT2C, KRAS, LAMA1, MAML3, MAP3K1, MAP3K14, MAPKAPK3,
MCF2, MYLK3, NCAM1, NCOA3, NEK3, NFIA, NONO, NOTCH4, NPR1, NR1H2, NRK, OBSCN, PBX1, PCSK7, PDE4DIP, PDGFRA, PDIK1L, PGR, PHOX2B, PIK3C2G, PLK2, PPP3CB, PRKDC, RANBP9, RECQL4,
RIMS2, RPS6KA5, RPS6KL1, RPTOR, SIRT1, SKIL, SNX19, STK31, STRADA, TEC, TFRC, TLK1, TMEM123, TP53, TTBK1, VEGFC, VPS13B, VRK3, ZMYM2
